# large cranial foramen ovale

Organism: Mus musculus
Source: Mouse Genome Informatics, Mammalian Phenotype annotations of single-gene genotypes

increased size of the oval-shaped opening in the middle cranial fossa located at the posterior base of the greater wing of the sphenoid bone, lateral to the lingula of the mandible

Genes whose perturbation gives this phenotype (1):
- Mn1 (Mn1 proto-oncogene, transcriptional regulator): Mn1<tm1Ecz>/Mn1<+> PMID:15870292

Identifier: MP:0030432
Synonyms: enlarged cranial foramen ovale; enlarged foramen ovale cranii; increased cranial foramen ovale size
Parent terms: is a abnormal cranial foramen ovale morphology
